Organism: Mus musculus
Source: miEAA, GO Annotations indirect mature

microRNAs (6):
- mmu-miR-290a-5p
- mmu-miR-216a-5p
- mmu-miR-216b-5p
- mmu-miR-212-3p
- mmu-miR-292a-5p
- mmu-miR-142a-3p

microRNA set: regulation of tolerance induction (GO:0002643)
